Transaldolase Deficiency
Homo sapiens, SMPDB, Enrichment Map gene sets

Identifier: SMP0120585

Genes (13):
ALDOB, DERA, FBP2, GPI, H6PD, PFKM, PGD, PRPSAP1, RBKS, RPE, RPIA, TALDO1, TKTL1
